Disease: hypogonadotropic hypogonadism 1 with or without anosmia
Species: Xenopus tropicalis
Database: Alliance of Genome Resources disease annotations
Description: A hypogonadotropic hypogonadism that has material basis in mutation in the KAL1 gene on chromosome Xp22.3, sometimes in association with mutation in another gene.
Identifier: DOID:0090094
Synonyms: ANOS1-RELATED CONDITION; HH1; hypogonadotropic hypogonadism 1 with or without anosmia (Kallmann syndrome 1); KAL1; Kallmann syndrome 1; Kallmann syndrome type 1, X-linked
Parent terms: is a X-linked recessive disease; is a Kallmann syndrome
Evidence codes: IEA electronic annotation

Associated genes (1):
- anos1 (anosmin 1): implicated via orthology, IEA based on ANOS1 (Hsa)
